# Leber congenital amaurosis 13

Organism: Rattus norvegicus
Source: Rat Genome Database disease ontology annotations
Evidence codes: ISO sequence orthology

A Leber congenital amaurosis thatis characterized by mild or absent hyperopia, transient improvement of visual acuity, and eventual macular atrophy with severe disease progression and has material basis in mutation in the RDH12 gene on chromosome 14q23.3.

Genes annotated directly (2):
- Zfyve26 (zinc finger FYVE-type containing 26): ISO from ClinVar PMID:15258582
- Rdh12 (retinol dehydrogenase 12): ISO from OMIM; ISO from ClinVar PMID:17964524; ISO from CTD PMID:25526675

Identifier: DOID:0110330
Synonyms: LCA13; RDH12-RELATED CONDITION
Parent terms: is a autosomal dominant disease; is a autosomal recessive disease; is a Leber congenital amaurosis
